Organism: Caenorhabditis elegans
Source: WormEnrichr library GO Biological Process GeneRIF Predicted zscore
Set type: genes predicted for the term from their co-expression with genes already linked to it

Genes (200):
abts-3 acy-2 aex-3 aex-6 amt-3 apt-9 arrd-17 arrd-6 avr-14 C03H5.6 C06E7.2 C29H12.6 C34B4.3 cab-1 cah-2 cah-6 cal-4 cat-1 ccb-1 cdka-1 cest-19 cha-1 cho-1 ckr-1 ckr-2
clh-2 clip-1 cmk-1 cpna-5 daf-37 dgk-5 DH11.5 dmsr-6 dmsr-7 dop-1 dop-2 dop-3 dop-5 drn-1 eat-4 egl-21 egl-36 egl-47 exp-2 F10E7.9 F14B6.2 F19C6.3 F20D6.8 F21D12.3 F25E5.16
F28E10.1 F32B5.7 F54C9.7 F54E4.3 F54G2.1 flp-1 flp-18 flp-27 flp-9 frm-8 gar-2 gbb-2 glb-23 glb-24 glb-25 glc-3 glr-5 gnrr-4 gpa-7 gpcp-1 H01G02.3 H10D18.5 H10E21.5 ida-1 ilcr-1
inx-1 irk-1 jip-1 jnk-1 K02F2.5 K09E4.4 kcnl-1 kcnl-2 kcnl-4 kin-1 klu-1 kvs-2 kvs-3 lgc-38 lgc-39 lgc-46 lgc-56 lgc-57 lgc-58 madd-4 marc-5 mec-1 mec-2 mec-9 mfsd-6
mgl-3 mpz-1 nanp-1 nca-2 ncs-5 ncx-4 nep-11 nep-21 nep-26 nhr-1 nlp-1 nlp-13 nlp-14 nlp-18 nlp-55 nlp-8 npr-16 npr-18 npr-2 npr-27 npr-29 npr-3 npr-7 nrsn-1 nrx-1
nssp-60 nssp-70 pde-1 pde-3 pde-4 pdf-1 pdfr-1 pdl-1 pghm-1 pitp-1 pll-1 prhg-1 ptl-1 qui-1 rab-3 rab-37 rbf-1 rga-6 rgs-6 sad-1 sbt-1 seb-3 ser-2 shk-1 sipa-1
sng-1 snn-1 snt-1 snt-3 snt-4 sol-1 srsy-2 ssr-2 sto-2 sto-6 sue-1 sul-2 syd-1 T06F4.1 T12A7.2 T28D6.5 tag-180 tbc-16 tbc-8 tmem-132 tpan-1 trk-1 twk-17 twk-43 tyra-3
ubc-17 unc-1 unc-10 unc-103 unc-104 unc-13 unc-17 unc-18 unc-2 unc-25 unc-41 unc-43 unc-47 unc-58 unc-7 unc-77 unc-79 unc-80 unc-9 VM106R.1 W05H12.1 Y106G6G.2 ZC581.9 zig-5 ZK265.7

Gene list: amino acid transmembrane transport (GO:0003333)
